Organism: Danio rerio
Source: Alliance of Genome Resources disease annotations
Evidence codes: IEA electronic annotation

Associated genes (1):
- fbn1 (fibrillin 1): implicated via orthology, IEA based on FBN1 (Hsa)

Disease: autosomal dominant isolated ectopia lentis 1
An isolated ectopia lentis that has material basis in heterozygous mutation in the FBN1 gene on chromosome 15q21.
Identifier: DOID:0111150
Synonyms: autosomal dominant isolated ectopia lentis; ECTOL1
Parent terms: is a autosomal dominant disease; is a isolated ectopia lentis
